Organism: Drosophila melanogaster
Source: Alliance of Genome Resources disease annotations
Evidence codes: IEA electronic annotation

Associated genes (1):
- ND-ASHI (NADH dehydrogenase (ubiquinone) ASHI subunit): implicated via orthology, IEA based on NDUFB8 (Hsa)

Disease: nuclear type mitochondrial complex I deficiency 32
A nuclear type mitochondrial complex I deficiency that has material basis in homozygous or compound heterozygous mutation in the NDUFB8 gene on chromosome 10q24.31.
Identifier: DOID:0112080
Synonyms: MC1DN32; NDUFB8-RELATED CONDITION
Parent terms: is a autosomal recessive disease; is a nuclear type mitochondrial complex I deficiency
